Organism: Candida albicans SC5314
Source: Gene Ontology annotations
Aspect: cellular component
Evidence codes: IBA biological aspect of ancestor

Genes annotated directly: part of, IBA (10):
CAALFM_C101850CA, CAALFM_C111090CA, CAALFM_C112950WA, CAALFM_C206230WA, CAALFM_C303260WA, CAALFM_C402430WA, CAALFM_C502480WA, CAALFM_C700780WA, CAALFM_CR08900CA, SSU72

GO term: mRNA cleavage and polyadenylation specificity factor complex
A multisubunit complex that binds to the canonical AAUAAA hexamer and to U-rich upstream sequence elements on the pre-mRNA, thereby stimulating the otherwise weakly active and nonspecific polymerase to elongate efficiently RNAs containing a poly(A) signal.
Identifier: GO:0005847
Parent terms: is a mRNA cleavage factor complex
